Organism: Mus musculus
Source: miEAA, GO Annotations indirect mature

microRNAs (27):
mmu-let-7a-5p, mmu-let-7b-5p, mmu-let-7c-5p, mmu-let-7d-5p, mmu-let-7e-5p, mmu-let-7f-5p, mmu-let-7g-5p, mmu-let-7i-5p, mmu-miR-124-3p, mmu-miR-1264-3p, mmu-miR-17-5p, mmu-miR-181a-5p, mmu-miR-1961, mmu-miR-19b-3p, mmu-miR-1b-5p, mmu-miR-202-3p, mmu-miR-26a-5p, mmu-miR-301b-3p, mmu-miR-335-3p, mmu-miR-377-3p, mmu-miR-425-5p, mmu-miR-451a, mmu-miR-466f-3p, mmu-miR-466m-3p, mmu-miR-466o-3p,
mmu-miR-758-3p, mmu-miR-98-5p

microRNA set: positive regulation of cardiac muscle myoblast proliferation (GO:0110024)
